Organism: Bos taurus
Source: Gene Ontology annotations
Aspect: biological process
Evidence codes: ISS sequence or structural similarity

Genes annotated directly (1):
- PPIA (peptidylprolyl isomerase A): involved in, ISS

Further genes annotated to more specific terms (148):
- IGF1 (insulin like growth factor 1)
- PSMD10 (proteasome 26S subunit, non-ATPase 10)
- S100A8 (S100 calcium binding protein A8)
- NME5 (NME/NM23 family member 5)
- TP53BP1 (tumor protein p53 binding protein 1)
- MAZ (MYC associated zinc finger protein)
- SP1 (Sp1 transcription factor)
- MMP9 (matrix metallopeptidase 9)
- PDCD5 (programmed cell death 5)
- QARS1 (glutaminyl-tRNA synthetase 1)
- PRELID1 (PRELI domain containing 1)
- TNFSF10 (TNF superfamily member 10)
- TNFSF14 (TNF superfamily member 14)
- BBC3 (BCL2 binding component 3)
- PAK2 (p21 (RAC1) activated kinase 2)
- PML (PML nuclear body scaffold)
- BRCA1 (BRCA1 DNA repair associated)
- DDIAS (DNA damage induced apoptosis suppressor)
- PTPN1 (protein tyrosine phosphatase non-receptor type 1)
- WWOX (WW domain containing oxidoreductase)
- SIAH2 (siah E3 ubiquitin protein ligase 2)
- MDM2 (MDM2 proto-oncogene)
- PTGS2 (prostaglandin-endoperoxide synthase 2)
- SH3RF1 (SH3 domain containing ring finger 1)
- ERP29 (endoplasmic reticulum protein 29)
- BECN1 (beclin 1)
- FBXW7 (F-box and WD repeat domain containing 7)
- TMBIM6 (transmembrane BAX inhibitor motif containing 6)
- RELA (RELA proto-oncogene, NF-kB subunit)
- PLAUR (plasminogen activator, urokinase receptor)
- SIRT1 (sirtuin 1)
- EPO (erythropoietin)
- TPD52L1 (TPD52 like 1)
- GSDME (gasdermin E)
- PMAIP1 (phorbol-12-myristate-13-acetate-induced protein 1)
- GATA4 (GATA binding protein 4)
- PYCARD (PYD and CARD domain containing)
- SNAI1 (snail family transcriptional repressor 1)
- SRC (SRC proto-oncogene, non-receptor tyrosine kinase)
- FGG (fibrinogen gamma chain)
- MPV17L (MPV17 mitochondrial inner membrane protein like)
- CD74 (CD74 molecule)
- TNFSF15 (TNF superfamily member 15)
- WNT16 (Wnt family member 16)
- MAPK7 (mitogen-activated protein kinase 7)
- CDKN2D (cyclin dependent kinase inhibitor 2D)
- PPEF2 (protein phosphatase with EF-hand domain 2)
- DEPTOR (DEP domain containing MTOR interacting protein)
- A0AAF6ZDH4
- TMEM14A (transmembrane protein 14A)
- PRKN (parkin RBR E3 ubiquitin protein ligase)
- NFE2L2 (NFE2 like bZIP transcription factor 2)
- KLF4 (KLF transcription factor 4)
- HTT (huntingtin)
- VNN1 (vanin 1)
- MAPK8IP2 (mitogen-activated protein kinase 8 interacting protein 2)
- INHBA (inhibin subunit beta A)
- TLR6 (toll like receptor 6)
- EIF2AK3 (eukaryotic translation initiation factor 2 alpha kinase 3)
- URI1 (URI1 prefoldin like chaperone)
- CSF2 (colony stimulating factor 2)
- LTB (lymphotoxin beta)
- FAIM2 (Fas apoptotic inhibitory molecule 2)
- THBS1 (thrombospondin 1)
- HIF1A (hypoxia inducible factor 1 subunit alpha)
- SNAI2 (snail family transcriptional repressor 2)
- WNT5A (Wnt family member 5A)
- FADD (Fas associated via death domain)
- PPEF1 (protein phosphatase with EF-hand domain 1)
- HGF (hepatocyte growth factor)
- TP53 (tumor protein p53)
- PSME3 (proteasome activator subunit 3)
- BID (BH3 interacting domain death agonist)
- MYC (MYC proto-oncogene, bHLH transcription factor)
- BCLAF1 (BCL2 associated transcription factor 1)
- CD44 (CD44 molecule)
- BAX (BCL2 associated X, apoptosis regulator)
- S100A9 (S100 calcium binding protein A9)
- G2E3 (G2/M-phase specific E3 ubiquitin protein ligase)
- DDIT3 (DNA damage inducible transcript 3)
- FAIM (Fas apoptotic inhibitory molecule)
- TRIM32 (tripartite motif containing 32)
- RPS3 (ribosomal protein S3)
- CREB3 (cAMP responsive element binding protein 3)
- UNC5B (unc-5 netrin receptor B)
- P4HB (prolyl 4-hydroxylase subunit beta)
- TRAF2 (TNF receptor associated factor 2)
- SLC35F6 (solute carrier family 35 member F6)
- NKX3-1 (NK3 homeobox 1)
- LTA (lymphotoxin alpha)
- MARCHF7 (membrane associated ring-CH-type finger 7)
- UBQLN1 (ubiquilin 1)
- CD40LG (CD40 ligand)
- TNFSF11 (TNF superfamily member 11)
- SFPQ (splicing factor proline and glutamine rich)
- GPX1 (glutathione peroxidase 1)
- HYOU1 (hypoxia up-regulated 1)
- CLU (clusterin)
- GRINA (glutamate ionotropic receptor NMDA type subunit associated protein 1)
- BMP4 (bone morphogenetic protein 4)
- HSPB1 (heat shock protein family B (small) member 1)
- BIRC6 (baculoviral IAP repeat containing 6)
- SCG2 (secretogranin II)
- BAK1 (BCL2 antagonist/killer 1)
- LCK (LCK proto-oncogene, Src family tyrosine kinase)
- TERT (telomerase reverse transcriptase)
- NHERF1 (NHERF family PDZ scaffold protein 1)
- CFLAR (CASP8 and FADD like apoptosis regulator)
- WFS1 (wolframin ER transmembrane glycoprotein)
- TPT1 (tumor protein, translationally-controlled 1)
- NOS3 (nitric oxide synthase 3)
- CKMT1A (creatine kinase, mitochondrial 1A)
- TMEM161A (transmembrane protein 161A)
- HMOX1 (heme oxygenase 1)
- RNF34 (ring finger protein 34)
- PYCR1 (pyrroline-5-carboxylate reductase 1)
- TRIM39 (tripartite motif containing 39)
- TNF (tumor necrosis factor)
- IL10 (interleukin 10)
- PPP2R1B (protein phosphatase 2 scaffold subunit Abeta)
- PARK7 (Parkinsonism associated deglycase)
- CYLD (CYLD lysine 63 deubiquitinase)
- ACAA2 (acetyl-CoA acyltransferase 2)
- PPIF (peptidylprolyl isomerase F)
- TNFAIP3 (TNF alpha induced protein 3)
- SYVN1 (synoviolin 1)
- GSK3B (glycogen synthase kinase 3 beta)
- ZNF385A (zinc finger protein 385A)
- BAG5 (BAG cochaperone 5)
- AKT1 (AKT serine/threonine kinase 1)
- IFI6 (interferon alpha inducible protein 6)
- GATA1 (GATA binding protein 1)
- BCL2L14 (BCL2 like 14)
- NOC2L (NOC2 like nucleolar associated transcriptional repressor)
- SLC25A5 (solute carrier family 25 member 5)
- KDM1A (lysine demethylase 1A)
- RNF183 (ring finger protein 183)
- NACC2 (NACC family member 2)
- TMC8 (transmembrane channel like 8)
- CSNK2A1 (casein kinase 2 alpha 1)
- ATAD5 (ATPase family AAA domain containing 5)
- WNT1 (Wnt family member 1)
- TNFRSF12A (TNF receptor superfamily member 12A)
- IL1B (interleukin 1 beta)
- LRRK2 (leucine rich repeat kinase 2)
- RIPK1 (receptor interacting serine/threonine kinase 1)
- NOL3 (nucleolar protein 3)
- STYXL1 (serine/threonine/tyrosine interacting like 1)

GO term: regulation of apoptotic signaling pathway
Any process that modulates the frequency, rate or extent of apoptotic signaling pathway.
Identifier: GO:2001233
Synonyms: regulation of apoptotic signalling pathway
Parent terms: is a regulation of signal transduction; is a regulation of apoptotic process
Regulates: regulates apoptotic signaling pathway
Child terms with annotated genes: negative regulation of apoptotic signaling pathway (93); positive regulation of apoptotic signaling pathway (52); regulation of extrinsic apoptotic signaling pathway (58); regulation of intrinsic apoptotic signaling pathway (74)
